positive regulation of chondrocyte proliferation
Danio rerio, Gene Ontology annotations

Any process that increases the frequency, rate or extent of the multiplication or reproduction of chondrocytes by cell division, resulting in the expansion of their population. A chondrocyte is a polymorphic cell that forms cartilage.

Identifier: GO:1902732
Synonyms: positive regulation of cartilage cell proliferation; positive regulation of chondrocyte cell proliferation; up regulation of cartilage cell proliferation; up regulation of chondrocyte cell proliferation; up regulation of chondrocyte proliferation; up-regulation of cartilage cell proliferation
Parent terms: is a positive regulation of cell population proliferation
Regulates: positively regulates chondrocyte proliferation
Aspect: biological process
Evidence codes: IMP mutant phenotype

Genes annotated directly (1):
- atg13 (ATG13 autophagy related 13 homolog (S. cerevisiae)): acts upstream of or within, IMP PMID:34708458
